23S rRNA (guanine(2445)-N(2))-methyltransferase activity
Pseudomonas aeruginosa PAO1, Gene Ontology annotations

Catalysis of the reaction: S-adenosyl-L-methionine + guanosine(2445) in 23S rRNA = N(2)-methylguanosine(2445) in 23S rRNA + S-adenosyl-L-homocysteine.

Identifier: GO:0052915
Parent terms: is a rRNA (guanine-N2-)-methyltransferase activity
Aspect: molecular function
Evidence codes: IEA electronic annotation

Genes annotated directly (1):
- PA3048 (ribosomal RNA large subunit methyltransferase K/L): enables, IEA
